# DNA cytosine deamination

Organism: Canis lupus familiaris
Source: Gene Ontology annotations
Aspect: biological process
Evidence codes: IBA biological aspect of ancestor; IEA electronic annotation

The removal of an amino group from a cytosine residue in DNA, forming a uracil residue.

Genes annotated directly (4):
- AICDA (activation induced cytidine deaminase): involved in, IBA; IEA
- APOBEC3Z3 (apolipoprotein B mRNA editing enzyme, catalytic polypeptide-like 3Z3): involved in, IBA; IEA
- CDADC1 (cytidine and dCMP deaminase domain containing 1): involved in, IEA
- APOBEC3Z1 (apolipoprotein B mRNA editing enzyme, catalytic polypeptide-like 3Z1): involved in, IBA; IEA

Identifier: GO:0070383
Parent terms: is a DNA deamination
